Organism: Homo sapiens
Source: DIANA-TarBase v9

Targets supported by HITS-CLIP (51):
GRIN2B, CP, PUF60, MAP2K1, CSNK1A1, UTRN, TNR, PRDM1, FBXO28, PFKM, SDC3, UBE2H, SESN3, PSMB7, CHDH, DHX9, PTPN1, PTPRC, MAPK8IP3, GSKIP, UBR3, ASIC4, FAF2, RND2, ZFY,
SIDT2, SGTB, MAGEE1, FRY, NETO1, PLEKHA3, DBN1, LONP2, GABRB2, MAP3K2, ZUP1, CLASP1, ENSG00000256500, CADM2, TACC1, COPS3, PHLPP1, RAB6A, PHYHIPL, SLITRK4, YWHAB, DNAJC8, CORO1B, CSDE1, RHOB,
UTP14C

microRNA: hsa-miR-655-5p
